microtubule binding
Mus musculus, Gene Ontology annotations

Binding to a microtubule, a filament composed of tubulin monomers.

Identifier: GO:0008017
Parent terms: is a tubulin binding
Child terms with annotated genes: microtubule plus-end binding (19); microtubule minus-end binding (15); microtubule lateral binding (2)
Aspect: molecular function
Evidence codes: IBA biological aspect of ancestor; IDA direct assay; IEA electronic annotation; IMP mutant phenotype; ISO sequence orthology; ISS sequence or structural similarity; NAS non-traceable author statement; TAS traceable author statement

Genes annotated directly (93):
- Tuba1a (tubulin, alpha 1A): enables, IMP PMID:20603323
- Cep57 (centrosomal protein 57): enables, IDA PMID:18294141; IEA; IBA
- Klc3 (kinesin light chain 3): enables, IDA PMID:11319135
- Ckap5 (cytoskeleton associated protein 5): enables, ISO; IBA
- Map1s (microtubule-associated protein 1S): enables, IDA PMID:16297881; IEA; IBA; ISO
- Clasp1 (CLIP associating protein 1): enables, IDA PMID:11290329; IBA; IEA; ISO
- Zfp207 (zinc finger protein 207): enables, IDA PMID:26388440; IBA; IEA; ISO
- Nde1 (nudE neurodevelopment protein 1): enables, IMP PMID:15473967; IEA; IBA
- Mast1 (microtubule associated serine/threonine kinase 1): enables, IDA PMID:30449657
- Clip2 (CAP-GLY domain containing linker protein 2): enables, IDA PMID:16954346
- Sybu (syntabulin (syntaxin-interacting)): enables, ISO PMID:22975310
- Bcl2l11 (BCL2 like 11): contributes to, ISO | enables, IDA (occurs in T cell) PMID:16832056
- Ccdc181 (coiled-coil domain containing 181): enables, IDA PMID:28283191; IEA; IBA
- Drc4 (dynein regulatory complex subunit 4): enables, IDA PMID:17366626; IEA
- Hdgfl3 (HDGF like 3): enables, IDA PMID:19237540
- Cetn3 (centrin 3): enables, IDA (occurs in photoreceptor cell) PMID:18269917; IBA
- Mapt (microtubule-associated protein tau): enables, IDA PMID:18202255; IEA; ISS; IBA; 1 more
- Map6 (microtubule-associated protein 6): enables, IDA PMID:16837464; IEA; IBA; ISO
- Cgn (cingulin): enables, IDA (occurs in epithelial cell) PMID:24385485; IBA
- Gas2l1 (growth arrest-specific 2 like 1): enables, IEA; ISO; ISS PMID:12584248
- Hdac6 (histone deacetylase 6): enables, IDA PMID:19893491; IEA; ISO
- Ccdc88a (coiled coil domain containing 88A): enables, IDA PMID:15882442; IBA; IEA
- Diaph3 (diaphanous related formin 3): enables, IDA PMID:18458159; IMP PMID:18458159
- Reep4 (receptor accessory protein 4): enables, ISS; IBA
- Arhgef2 (Rho/Rac guanine nucleotide exchange factor 2): enables, IDA PMID:15996550; ISS; IEA; ISO
- Kif1b (kinesin family member 1B): enables, TAS PMID:1057104; IEA; IBA
- Abraxas2 (BRISC complex subunit): enables, ISS; IBA; ISO
- Spag5 (sperm associated antigen 5): enables, ISS; IEA; ISO; ISO PMID:11724960
- Kif14 (kinesin family member 14): enables, IDA PMID:24949858; IEA; IBA
- Capn6 (calpain 6): enables, IDA PMID:17210638
- Sgip1 (SH3-domain GRB2-like (endophilin) interacting protein 1): enables, IDA PMID:17626015
- Cfap157 (cilia and flagella associated protein 157): enables, IDA PMID:27965440; IBA
- Cenpv (centromere protein V): enables, IDA PMID:34764261
- Cript (cysteine-rich PDZ-binding protein): enables, ISS; IBA; ISO
- Trim46 (tripartite motif-containing 46): enables, ISO PMID:26671463
- Fmr1 (fragile X messenger ribonucleoprotein 1): enables, IDA PMID:17881655; IDA PMID:18539120
- Kif3a (kinesin family member 3A): enables, IDA PMID:17360631; IEA; IBA
- Reep1 (receptor accessory protein 1): enables, ISS; IBA; ISO
- Clip1 (CAP-GLY domain containing linker protein 1): enables, IDA PMID:11290329; IDA PMID:16954346; ISO
- Kif26a (kinesin family member 26A): enables, IDA PMID:19914172; IEA; IBA
- Vps41 (VPS41 HOPS complex subunit): enables, IDA PMID:14668490
- Neil2 (nei like 2 (E. coli)): enables, IDA PMID:15725623
- Map1a (microtubule-associated protein 1 A): enables, IDA PMID:17360631; IEA; IBA; ISO
- Trim54 (tripartite motif-containing 54): enables, IDA PMID:10953002
- Dnai7 (dynein axonemal intermediate chain 7): enables, IDA (occurs in cytoplasmic microtubule) PMID:17974961; IBA
- Spc24 (SPC24, NDC80 kinetochore complex component, homolog (S. cerevisiae)): contributes to, IBA
- Fgf13 (fibroblast growth factor 13): enables, IDA PMID:22726441
- Ndel1 (nudE neurodevelopment protein 1 like 1): enables, IDA PMID:11163259; IEA; IBA
- Fhdc1 (FH2 domain containing 1): enables, IDA PMID:26564798
- Spef1 (sperm flagellar 1): enables, IDA PMID:16206169; IMP PMID:30535028; IBA
- Numa1 (nuclear mitotic apparatus protein 1): enables, ISS; ISO; IEA
- Ogg1 (8-oxoguanine DNA-glycosylase 1): enables, IDA PMID:15725623
- Map7d2 (MAP7 domain containing 2): enables, IMP PMID:35470240; ISO; IEA
- Ccdc13 (coiled-coil domain containing 13): enables, IDA PMID:40492112
- Mast2 (microtubule associated serine/threonine kinase 2): enables, IDA PMID:8246979; IBA
- Mapre3 (microtubule-associated protein, RP/EB family, member 3): enables, IDA PMID:17310996; IEA
- Hook1 (hook microtubule tethering protein 1): enables, IDA PMID:14668490; IEA; IBA; ISO PMID:12075009
- Strbp (spermatid perinuclear RNA binding protein): enables, IDA PMID:9674995
- Polb (polymerase (DNA directed), beta): enables, IEA; ISO PMID:15725623
- Map4 (microtubule-associated protein 4): enables, IDA PMID:21822276; IEA; IBA
- Mid2 (midline 2): enables, IBA; ISO
- Dclk2 (doublecortin-like kinase 2): enables, IDA PMID:16684769
- Nusap1 (nucleolar and spindle associated protein 1): enables, IDA (occurs in mitotic spindle) PMID:12963707; IBA
- Macf1 (microtubule-actin crosslinking factor 1): enables, IDA PMID:14636561; IEA
- Ccdc88c (coiled-coil domain containing 88C): enables, IDA (occurs in apical junction complex) PMID:33929515; IBA; IEA
- Dysf (dysferlin): enables, IDA PMID:20405035
- Gabarap (gamma-aminobutyric acid receptor associated protein): enables, IDA PMID:10899939
- Kif1a (kinesin family member 1A): enables, IDA PMID:17360631; IEA; IBA; ISO
- Dctn1 (dynactin 1): enables, IDA PMID:16954346; ISO; IEA
- Cetn2 (centrin 2): enables, IDA (occurs in photoreceptor cell) PMID:18269917
- Cetn1 (centrin 1): enables, IDA (occurs in photoreceptor cell) PMID:18269917
- Kif5a (kinesin family member 5A): enables, IDA PMID:17360631; IEA; IBA
- Gli1 (GLI-Kruppel family member GLI1): enables, IDA PMID:11717126
- Dst (dystonin): enables, IDA (occurs in sensory neuron; occurs in dorsal root ganglion) PMID:10428034; IEA; IBA
- Clasp2 (CLIP associating protein 2): enables, IDA PMID:11290329; IBA; ISO; IEA
- Spag6l (sperm associated antigen 6-like): enables, IDA PMID:12391165
- Map2 (microtubule-associated protein 2): enables, IDA PMID:17360631; IEA; IBA; ISO
- Map6d1 (MAP6 domain containing 1): enables, IDA PMID:16837464; IEA; IBA
- Rp1 (retinitis pigmentosa 1 (human)): enables, IDA PMID:15269252
- Psrc1 (proline/serine-rich coiled-coil 1): enables, IDA PMID:17310996; IBA
- Mtcl1 (microtubule crosslinking factor 1): enables, IDA PMID:23902687; IBA; ISO
- Tpgs1 (tubulin polyglutamylase complex subunit 1): enables, IMP PMID:17360631; IBA
- Tppp (tubulin polymerization promoting protein): enables, ISS
- Luzp1 (leucine zipper protein 1): enables, IDA PMID:33346378
- Map1lc3a (microtubule-associated protein 1 light chain 3 alpha): enables, ISO; IBA
- Ccser2 (coiled-coil serine rich 2): enables, IDA PMID:22673506; IBA
- Pafah1b1 (platelet-activating factor acetylhydrolase, isoform 1b, subunit 1): enables, IDA PMID:11163259; ISO; IBA
- Fmn1 (formin 1): enables, IDA PMID:16480715; IEA; IBA
- Eml1 (echinoderm microtubule associated protein like 1): enables, IDA PMID:24859200; IBA; IEA; ISO
- Tiam1 (T cell lymphoma invasion and metastasis 1): enables, IDA (occurs in cochlear inner hair cell; occurs in organ of Corti) PMID:23533177; ISO
- Irag2 (inositol 1,4,5-triphosphate receptor associated 2): enables, IDA PMID:29878215
- Map1lc3b (microtubule-associated protein 1 light chain 3 beta): enables, IBA; ISO
- Fes (Fes proto-oncogene, tyrosine kinase): enables, IDA PMID:14551201

Genes annotated directly: enables, ISO; IEA (4):
- Cryab (crystallin, alpha B)
- Ppp5c (protein phosphatase 5, catalytic subunit)
- Ftcd (formiminotransferase cyclodeaminase)
- Trpv4 (transient receptor potential cation channel, subfamily V, member 4)

Genes annotated directly: enables, IEA; ISO (21):
Pex14, Katna1, Ndrg1, Mapre2, Ccdc61, Ift54, Prnp, Fnta, Tubgcp5, Gjb6, Mid1, Ccp110, Ssna1, Cep135, Rcc2, Rps3, Rab11a, Vapa, Ezr, Tubgcp6, Sbds

Genes annotated directly: enables, ISO (12):
- Akap1 (A kinase anchor protein 1)
- Cfap144 (cilia and flagella associated protein 144)
- Cnn3 (calponin 3, acidic)
- Fam161a (family with sequence similarity 161, member A)
- Gapdhrt (glyceraldehyde-3-phosphate dehydrogenase, retrotransposed)
- Gapdhrt2 (glyceraldehyde-3-phosphate dehydrogenase, retrotransposed 2)
- Map4k4 (mitogen-activated protein kinase kinase kinase kinase 4)
- Nav3 (neuron navigator 3)
- Nf1 (neurofibromin 1)
- Snca (synuclein, alpha)
- Terf1 (telomeric repeat binding factor 1)
- Vapb (vesicle-associated membrane protein, associated protein B and C)

Genes annotated directly: enables, IBA (26):
- Abraxas1 (BRCA1 A complex subunit)
- Ccdc69 (coiled-coil domain containing 69)
- Ccdc88b (coiled-coil domain containing 88B)
- Dlgap5 (DLG associated protein 5)
- Dnm1 (dynamin 1)
- Dnm1l (dynamin 1-like)
- Dnm2 (dynamin 2)
- Dnm3 (dynamin 3)
- Eml3 (echinoderm microtubule associated protein like 3)
- Eml4 (echinoderm microtubule associated protein like 4)
- Eml5 (echinoderm microtubule associated protein like 5)
- Eml6 (echinoderm microtubule associated protein like 6)
- Gtse1 (G two S phase expressed protein 1)
- Haus8 (4HAUS augmin-like complex, subunit 8)
- Maco1 (macoilin 1)
- Mtcl2 (microtubule crosslinking factor 2)
- Mtcl3 (MTCL family member 3)
- Mtus1 (mitochondrial tumor suppressor 1)
- Opa1 (OPA1, mitochondrial dynamin like GTPase)
- Reep2 (receptor accessory protein 2)
- Reep3 (receptor accessory protein 3)
- Spata4 (spermatogenesis associated 4)
- Spire1 (spire type actin nucleation factor 1)
- Spire2 (spire type actin nucleation factor 2)
- Togaram1 (TOG array regulator of axonemal microtubules 1)
- Togaram2 (TOG array regulator of axonemal microtubules 2)

Genes annotated directly: enables, IEA; IBA; ISO (8):
Cenpe, Hook3, Kif23, Kif2a, Kif3b, Kif3c, Map1b, Saxo1

Genes annotated directly: enables, ISS; ISO (12):
Cep295, Dync1i1, Svbp, Kansl1, Map7d3, Gapdh, Chp1, Jmy, Golga2, Birc5, Wdr90, Cfap100

Genes annotated directly: enables, IEA (19):
- BC024139 (cDNA sequence BC024139)
- Camsap2 (calmodulin regulated spectrin-associated protein family, member 2)
- Camsap3 (calmodulin regulated spectrin-associated protein family, member 3)
- Ccdc187 (coiled-coil domain containing 187)
- Cenpf (centromere protein F)
- Cep350 (centrosomal protein 350)
- Gas2 (growth arrest specific 2)
- Jakmip1 (janus kinase and microtubule interacting protein 1)
- Jakmip2 (janus kinase and microtubule interacting protein 2)
- Jakmip3 (janus kinase and microtubule interacting protein 3)
- Katnal1 (katanin p60 subunit A-like 1)
- Katnal2 (katanin p60 subunit A-like 2)
- Katnb1 (katanin p80 (WD40-containing) subunit B 1)
- Katnbl1 (katanin p80 subunit B like 1)
- Kif11 (kinesin family member 11)
- Kif24 (kinesin family member 24)
- Kif4 (kinesin family member 4)
- Mapre1 (microtubule-associated protein, RP/EB family, member 1)
- Spag8 (sperm associated antigen 8)

Genes annotated directly: enables, IEA; IBA (33):
- Apc2 (APC regulator of WNT signaling pathway 2)
- Cep57l1 (centrosomal protein 57-like 1)
- Fmn2 (formin 2)
- Hook2 (hook microtubule tethering protein 2)
- Kif12 (kinesin family member 12)
- Kif13a (kinesin family member 13A)
- Kif13b (kinesin family member 13B)
- Kif15 (kinesin family member 15)
- Kif16b (kinesin family member 16B)
- Kif17 (kinesin family member 17)
- Kif18b (kinesin family member 18B)
- Kif19a (kinesin family member 19A)
- Kif19b (kinesin family member 19B)
- Kif1c (kinesin family member 1C)
- Kif20a (kinesin family member 20A)
- Kif21a (kinesin family member 21A)
- Kif21b (kinesin family member 21B)
- Kif22 (kinesin family member 22)
- Kif26b (kinesin family member 26B)
- Kif27 (kinesin family member 27)
- Kif28 (kinesin family member 28)
- Kif2b (kinesin family member 2B)
- Kif2c (kinesin family member 2C)
- Kif5c (kinesin family member 5C)
- Kif6 (kinesin family member 6)
- Kif7 (kinesin family member 7)
- Kif9 (kinesin family member 9)
- Kifc1 (kinesin family member C1)
- Kifc2 (kinesin family member C2)
- Kifc3 (kinesin family member C3)
- Kifc5b (kinesin family member C5B)
- Prc1 (protein regulator of cytokinesis 1)
- Saxo2 (stabilizer of axonemal microtubules 2)

Genes annotated directly: enables, IEA; ISS; IBA; ISO (9):
- Kif5b (kinesin family member 5B)
- Kif20b (kinesin family member 20B)
- Ska2 (spindle and kinetochore associated complex subunit 2)
- Map10 (microtubule-associated protein 10)
- Stard9 (StAR related lipid transfer domain containing 9)
- Saxo6 (stabilizer of axonemal microtubules 6)
- Kif18a (kinesin family member 18A)
- Apc (APC, WNT signaling pathway regulator)
- Ska1 (spindle and kinetochore associated complex subunit 1)

Genes annotated directly: enables, IEA; ISS; ISO (5):
Camsap1, Gas2l2, Dcx, Rgs14, Gas2l3

Genes annotated directly: enables, ISS; IEA; ISO (17):
Arl3 Cep44 Clip3 Drg1 Enkd1 Knl1 Mark4 Ndc80 Nuf2 Plk1 Racgap1 Sack1d Ska3 Spaca9 Spast Vash2 Whamm

Genes annotated directly: enables, IBA; IEA; ISO (8):
- Cdk5rap2 (CDK5 regulatory subunit associated protein 2)
- Map9 (microtubule-associated protein 9)
- Nme8 (NME/NM23 family member 8)
- Rmdn2 (regulator of microtubule dynamics 2)
- Ccdc170 (coiled-coil domain containing 170)
- Fsd1 (fibronectin type 3 and SPRY domain-containing protein)
- Rmdn3 (regulator of microtubule dynamics 3)
- Rmdn1 (regulator of microtubule dynamics 1)

Genes annotated directly: enables, ISS; IBA; IEA; ISO (5):
Ccsap, Eml2, Mtus2, Ccdc66, Krit1

Complexes and other annotated entities (2):
- Cytoplasmic dynein complex, variant 1: enables, NAS PMID:24986880
- S100A9 complex: enables, NAS PMID:23123827

Further genes annotated to more specific terms (13):
- Tubgcp3 (tubulin, gamma complex component 3)
- Tbcb (tubulin folding cofactor B)
- Tmod3 (tropomodulin 3)
- Knstrn (kinetochore-localized astrin/SPAG5 binding)
- Haus4 (HAUS augmin-like complex, subunit 4)
- Nin (ninein)
- Kansl3 (KAT8 regulatory NSL complex subunit 3)
- Mlph (melanophilin)
- Tubgcp2 (tubulin, gamma complex component 2)
- Stim1 (stromal interaction molecule 1)
- Haus7 (HAUS augmin-like complex, subunit 7)
- Tubgcp4 (tubulin, gamma complex component 4)
- Clip4 (CAP-GLY domain containing linker protein family, member 4)
